Gene set: cellular zinc ion homeostasis (GO:0006882)
Species: Danio rerio
Database: FishEnrichr library GO Biological Process 2018
Set type: genes annotated to a Gene Ontology biological process

Genes (10):
- slc39a10 (solute carrier family 39 member 10)
- mt2 (metallothionein 2)
- slc39a8 (solute carrier family 39 member 8)
- slc39a4 (solute carrier family 39 member 4)
- slc39a13 (solute carrier family 39 member 13)
- slc30a9 (solute carrier family 30 member 9)
- slc39a5 (solute carrier family 39 member 5)
- slc39a7 (solute carrier family 39 member 7)
- slc39a14 (solute carrier family 39 member 14)
- slc39a6 (solute carrier family 39 member 6)
